POLR1E
Homo sapiens, miEAA, miRTarBase mature

microRNAs (18):
hsa-miR-15a-3p hsa-miR-1827 hsa-miR-1911-3p hsa-miR-1972 hsa-miR-219b-3p hsa-miR-302f hsa-miR-4649-3p hsa-miR-4722-5p hsa-miR-4768-3p hsa-miR-485-5p hsa-miR-665 hsa-miR-6746-5p hsa-miR-6771-5p hsa-miR-6808-5p hsa-miR-6884-5p hsa-miR-6893-5p hsa-miR-7160-5p hsa-miR-940
